Organism: Caenorhabditis elegans
Source: Gene Ontology annotations
Aspect: molecular function
Evidence codes: IBA biological aspect of ancestor; NAS non-traceable author statement

Genes annotated directly: enables, IBA (5):
K02F3.12, smrc-1, him-6, rcq-5, wrn-1

Complexes and other annotated entities (1):
- BTR double Holliday Junction dissolution complex: enables, NAS PMID:34252074

GO term: four-way junction helicase activity
Unwinding a DNA helix of DNA containing four-way junctions, including Holliday junctions, driven by ATP hydrolysis.
Identifier: GO:0009378
Synonyms: ATP-dependent four-way junction DNA helicase activity; ATP-dependent four-way junction helicase activity
Parent terms: is a DNA helicase activity
